Organism: Mus musculus (genes given as human orthologs)
Source: Harmonizome dataset Allen Brain Atlas Adult Mouse Brain Tissue Gene Expression Profiles
Set type: tissue
Association: gene-tissue associations by differential expression of gene across tissues
Measurement: gene expression by in situ hybridization

High expression (1134):
NCAM2 UXS1 CDRT4 TNFSF4 ADAM33 RNF10 MYH11 KCTD6 LHX2 TXNDC9 SERTM1 SELENOT CEP170B ZXDC NLRP6 PFKFB4 CENATAC IL27 KCNC4 PLCZ1 DIO3 OAS3 PRKCZ FEM1A GALNT14
CPB1 POU2AF3 SLC30A3 ZDHHC6 ZNF226 SSTR1 SLC2A3 SELENOO SAXO5 B3GNT4 BEX1 NNMT MRPS31 MAPK3 PDK1 FANCE NUB1 EFNA1 AGBL4 UBE4A SWI5 FBXL6 WDR74 RRP7A PTPN1
HSD17B10 C8orf34 MOXD1 EGLN2 GCFC2 STKLD1 EFNA3 FAM181B BCL2L2 LYPD1 TIMM17B RNF207 PLXND1 IFT38 WDR13 GPATCH8 TMEM9 E2F4 GINS3 XDH STN1 AK1 PAK3 MAGEB5 L2HGDH
CNOT1 ATF7IP2 THRA CDH7 FKBP6 YIPF5 TRPC4AP NOAZFP CTR9 CIMAP2 GMPR2 DPY19L3 GMIP ABHD16A XPOT PROZ CLDN19 HINFP SHMT1 CDK9 TRMT5 CFAP276 CPNE2 ZNF627 ZFP37
LUC7L3 ARMC10 GATB GJB2 CD2BP2 RGL1 ZAR1 SSR3 SMPD4 RNF130 MTFP1 BHLHE23 CDH13 GPX6 CRNKL1 CMTM4 THOC3 COL23A1 ERCC1 WDR64 COL20A1 GNPAT DNAJB12 PSMD3 TRIM25
SLC16A14 HNRNPUL2 MED24 LHFPL1 ANKLE2 KCTD4 CLSPN PTH2R CHCHD6 LMAN2L XPO7 MBD2 CCDC169 MVP SHPK MRPL27 EIF3G TTC14 DPY30 XRCC6 ELOA RCC1L SAA1 LARP1 GABRB1
THRB ZP2 ANKZF1 EYA1 PLSCR4 DES SH3BP4 TNPO3 YAP1 NKAIN2 TRH LRRC57 SNX18 TLE3 RSPO2 CROCC FIBCD1 ATP13A3 RARG GRXCR2 CBR4 SLK AP3M2 SIX1 ARHGAP17
SEC63 SMARCC1 OSBPL6 HPCAL1 ROR1 ERLEC1 MACO1 SPRYD4 CFI IP6K1 GPR61 LYRM9 OS9 UNCX CDC73 FOXG1 PDE9A PBX2 ESPNL FBH1 GRHL1 NOL11 ABCA8 HNRNPK MYL6
PRR3 SERP2 CABP2 SLC26A2 TERF1 TMC6 FAM90A1 RBM26 PRKRIP1 RGS18 NFU1 PLD3 PARD6B MRPL40 OCLN PSPH TRAF1 PTRH2 SLC25A22 GPR85 SNAP23 SPPL3 COPZ2 ARHGDIA AUP1
RNF121 HDAC4 GSPT2 SIKE1 PUS10 TTC28 MTPAP CCNB3 CD40LG N4BP2L1 NCOA2 SNU13 IL25 OSBPL11 GPS2 AK2 NLGN2 MRPL11 SDHB ATAT1 FGL1 ZNF239 RASAL1 DKC1 TRAPPC6B
MYBBP1A ARMH3 ZCCHC3 ANKRA2 WDR47 CYP8B1 POMK PLXNC1 LMBRD2 DPM1 GALNT11 FGF4 TSPAN13 TWSG1 DRP2 TGFB3 RPS24 PRR12 TRMT2A SHTN1 PRPF38A ANKRD10 FCHO2 ZC3H14 NCOR1
PAX9 UCHL5 SOBP EIF3H PXDN MDFIC KLF5 NUF2 EPB42 GCC2 F9 PIK3R5 C6orf141 ADGRL2 FAM241B RTF2 TCEAL9 CFAP53 CPD EPS8L3 CADPS2 TMEM167B THAP2 FOXB1 KHDRBS2
NR2F1 CPLX4 RAD54L GORASP1 TRPC4 AK5 TBCE MUCL3 MYO1H SLC25A36 IGFBPL1 RBM10 TEK RGS14 NABP2 SEPTIN6 OTOL1 DYRK2 HSPB7 GPRASP1 CD5L TPP1 APOM SOWAHA SLC38A7
NIPAL2 FBXO6 DOK2 PLSCR3 CORO1A MRPL52 CEP95 UBXN2B OGFOD1 GXYLT2 EML6 PEA15 MTCL3 NUCB2 MAPK8IP2 TSPAN33 XRN1 ORC2 NLE1 ZNF593 USP53 VPS4A GTF2E1 BTG3 ENTPD5
STAT3 PLXDC2 BCAT2 HRAS CARM1 CALHM5 CTPS2 CMPK1 SLC35A1 OXTR MPDU1 SLC27A5 HAUS8 WNT8A CCDC181 CENPT FBRS DUSP26 ASIC2 BAZ1A SUGP2 NDUFAF3 SLC2A10 ERF KCNV2
NEDD8 AGTR1 COPS8 H2AC25 DMWD PRKCI PTX3 HACD2 PPOX DPPA2 DNAJB11 ILKAP TBC1D10B CCDC182 ARMC7 SHISA4 NVL TFPT NXNL1 ACVR2A FNDC7 HSD3B7 RCSD1 DOK5 EIF2B2
AASDH MTERF4 HOOK2 TDRD6 SLC4A10 JUNB USP10 WDR37 KCTD16 EIF3B ANAPC16 CREM MAP2K4 MIP TPM3 WSB1 TAF9 TSHZ1 ABTB1 RRP15 FBLN2 MOAP1 ARPP21 LRRC39 CSAD
ABHD5 TRIM24 ACTR2 DUS1L NFIB KLK7 ACADVL CCNY UBIAD1 KCNG3 C12orf42 CMTR1 FILIP1 NOTCH1 EDF1 NPHS2 PPM1G P3H1 TXNRD3 ZFP92 TEX13A MEPCE ZMAT5 RPS6KB1 PITX3
STIM1 CLIC6 DPAGT1 TGM5 CGREF1 HAND1 PSMB5 IKZF3 PGM2L1 SLC6A7 PSMD11 TECPR2 SYT13 TMEM39B LRRC8D CD28 MARS1 ZDHHC5 ORC6 GDA UNC5A NUDCD3 MACC1 XBP1 TRUB1
RNF185 CHMP2B POFUT4 NDUFB6 ACTG1 GABRA3 UNC5D CCN3 EIF4EBP2 PDCD4 MED30 SNAI2 SLC17A4 DNAJA4 NTAN1 ELP5 KLRG1 STK32B CIMAP1D ATAD1 PPM1J ATP6V1C1 SF3A1 CEP55 GDF6
NIPAL1 ABHD14B EPS8L1 POC1A GARIN5A LIPN IFT172 CCDC60 NOTUM OSCP1 CD247 COX16 RBFOX2 IL18BP KPNA3 RXRB TIPE3 CPA3 ZNF787 KNG1 LCMT1 NKAP KRT39 GRIA3 DHX30
DENND1A NDEL1 CBX3 PARP14 IRF4 ADRM1 EFCAB6 RIBC2 ALG5 PTH NUP88 OSBPL10 BTBD7 NDUFB7 ARHGEF7 RAB7A EMC3 ATP6V1E1 BOP1 LRAT POLE3 TMLHE TOX3 IL24 AVEN
CCDC125 SPTLC1 HINT2 ASTN1 CENPN USH1C SMOC1 AHSG ZNF395 ANKS4B COL7A1 GTF2A2 CHEK1 SORBS2 FBXO45 SLC16A2 GALNT18 LANCL2 MANBAL TMEM9B L3MBTL1 PRRC2B CRTC2 MET TEX38
PRKD2 ATP4A AXL PCSK9 KRT23 RNPS1 HDGF SPATC1 SH3BP1 CACYBP NQO1 TENM4 ZNF473 AP4B1 PLPPR1 ADCY9 PGGT1B EPHA3 KRAS PSAP TMC3 PRG2 ACOT12 CASKIN1 PGBDF
DCBLD2 PKIG TMEM38A AFG3L2 GET4 GEMIN8 MAPRE1 ZNRF2 PGBD1 KLHL3 MICU2 VARS2 KRI1 HNRNPD ZNF316 FBXW9 LGALS3 ENTR1 SNX12 BID PRG3 RSPO3 DCN DDX39B REXO2
CNOT6L COX4I2 ACAD10 RCAN1 GORAB WDSUB1 PTPDC1 AP2S1 NAA40 GNPNAT1 MAGI3 CHD3 UCMA KDM6B CNGA2 MATK TSR3 YKT6 PSMA1 EIF2AK3 PRDM10 VLDLR BPTF MYBPC2 HMOX2
NOP16 FAM8A1 C3AR1 ESCO2 CRLS1 PRKAR1A RDH12 DHX32 ARHGEF9 MDGA2 FOXD3 RAD9B IFT122 MAP2K2 HEYL ZC3H8 LIMA1 SSBP2 LOC100130301 CHRD ANAPC13 DPM2 MPV17 RASGEF1A ADCY8
DDAH2 ASGR1 EGR2 TAGLN2 KBTBD7 PER2 ATG10 RGSL1 NEGR1 HBS1L PRKAG2 GATA3 MZB1 RAB11FIP3 CPT1B ARHGEF28 PHF23 OLIG2 ABL2 CDCA7 APH1A TMEM255B SENP2 TCEAL5 CERS3
ZNF319 DMBT1 FSTL3 HPCAL4 TADA2A ACKR5 ELF2 NOP56 ANGPTL4 QTGAL CCND1 NAGA YJU2 WDR5 METAP2 ILF2 RNF2 DLG5 GHRL LIM2 MEP1A SLC13A1 TMEM52B TLX1 SLC7A14
SGIP1 LLGL2 BLCAP H2BC10 MYH4 PDZRN4 MAP2 KIF15 FGD2 RPRM YME1L1 ZDHHC21 RNPEPL1 MACROD2 UNC13B SREBF2 SP110 NARS2 TLR1 BARX2 CXCL13 TMEM98 TMPRSS11E FOXL1 CATSPERG
MRPS21 HSPB6 SIDT1 IQCC CCDC83 STXBP2 SPATA31G1 PPP4R3B SLC44A3 BSN EXOSC2 PRDX2 TAOK3 NIFK P4HA2 MPG ALDH18A1 GDF9 CCDC43 PHKA2 MPP2 USP16 GRK3 MTMR6 DND1
TMEM205 GPRC5A FNBP4 PPP6R3 PXN CMBL DHX33 TAL2 CLIP1 RAB27A GTF3C1 TIA1 CD84 NAA20 NPR3 PLBD1 IRX6 ASCC3 CSRNP2 CXCR5 GOSR1 KLB NFIX CELF3 RCOR1
TAOK1 PGM2 SMARCA2 NAA16 LANCL1 SLF2 CUL1 RCC1 CMKLR2 FBXO16 SRGAP3 NANS KLK9 HAUS3 GNG7 PLA2G4F HLCS IPO13 METTL6 ADGRF3 HOXD1 BUD13 CRIPT CSRNP1 HNF1B
GADD45G ACTC1 EEFSEC ZFP42 CCT2 SGSM2 USP30 SLC9A4 ITGB3 THAP1 ADCY3 TSSC4 KCNQ1 PRXL2C ZFC3H1 MAN2B1 SH3PXD2A TWF2 CASP7 NAT14 PCSK5 NUCKS1 SLC36A3 REV3L ZNF280B
SH3PXD2B REX1BD MMP16 ADAMTS16 JPT1 NNAT DBN1 HOXA9 TMEM87A XKR8 RRAGA COLGALT1 NRAS SBSN SLC15A1 JMJD4 SCRG1 PTPRK KCNK10 TNRC6C STYK1 HNF1A CHRM4 ULBP1 CLDN6
BLK SYCE3 SMG5 GNPDA1 MAPKAPK2 MRPL37 IL18 MDP1 DPCD GOLGA2 KDM4B NT5DC2 CRIM1 CENPK TIMM10B YPEL1 PHYHIP MCRS1 MEA1 CD226 KDM6A CDKN2C ZCCHC9 MKLN1 ADAM21
PPM1D MAFF SMYD3 DHDH SPTBN1 RUBCNL PAPSS2 HPS4 VRK2 HEATR3 ZBTB33 LRRC56 PDIA3 SLC9A2 SERBP1 GEMIN4 UNC119 TRAFD1 IGFBP1 SIGLEC10 RNF25 KCTD18 RRAS2 FZD3 ARL13A
FYCO1 OPN1LW PPP2CA MSH4 SMAD3 TSC22D1 RIOK3 RPS7 MAT1A TMEM183A AP5M1 BRD2 GSX2 ACTN2 TMEM256 POLA2 QTRT1 BROX REEP6 GTSF1L INTS13 SDS IDI1 ICA1 ANKRD46
TEX30 CKAP2 MCM3AP ACP2 IL17RD PSMC3IP DACH1 ZBTB40 RAD18 CYP46A1 SLC39A10 XXYLT1 NBEA EPB41L4B BTBD9 TPK1 BKGD ABI2 ITPRID1 ITPRIPL1 WNT3A ARSA RAB24 CCDC28B MDK
FOXS1 CPT1C CRY2 FFAR2 CXCR6 GLE1 NDUFV3 IFT52 PSMD10 CCDC198 SNRNP27 EMC4 SLC25A44 MSR1 E2F2 CNBP EXOC7 PLPPR5 PADI6 PAICS NFX1 GLO1 MEIG1 SLC26A4 FAM220A
BCL9L LY6G5B ATP11B PCIF1 SERPINB8 PRKG1 HCAR1 ZDHHC13 GMDS FANK1 OR6A2 KCNF1 ZC3HC1 MAS1 SF3B3 PRPF8 ZNF236 CRP FERMT2 RIPOR2 NXT1 UGT1A3 CNNM1 PLK4 TMEM138
SETD4 INTS7 OTOF GOLGA1 CRTC1 CALHM6 TMEM128 IFNAR1 KRT12 FHIP1A TMEM35A RMDN1 TRANK1 TBC1D7 PTGER4 CLINT1 ZKSCAN8 PPP1R7 AP1G2 CCDC59 GTF3C4 NR4A2 VAMP4 ENOPH1 NXPH3
PPP1R1B PEX3 SIMC1 GPATCH2 CTDSPL2 TBPL2 MELTF TBC1D14 FAM149B1 HAL ZNF346 NLRP5 ZNF362 LY6H FETUB LRRC7 SLC2A9 AGFG2 NXN C1QTNF7 SRP14 MRPL32 FAM219B PPP1R17 GAL3ST4
LRRC1 ZDHHC8 PSMD2 LRRN2 MEX3D TRAM2 ADGRB1 PRR23A EXOC3L4 TBC1D8 FLOT2 AGA ANKS1B GPR161 CNOT8 FKRP RMND5B CRACR2A EIF3M EPHA5 TEX12 PPM1M MUS81 RAPGEF4 MYADM
NMNAT2 NTNG2 AP3M1 DPYD ABHD11 IGDCC3 RPL35 JARID2 ZSWIM3 TEKT3 DENND1C BCKDK STARD3NL TAX1BP3 QTRT2 ADGRA2 ARTN SAMD7 VPS37C QSOX2 TMEM40 FGF6 SLTM B3GALNT1 MSH3
ZNF326 TM4SF4 CA8 DHX57 PRKD3 DCTPP1 TAFA2 USP24 NMD3

Low expression (470):
EHD2, GLB1L, METTL21C, GEMIN6, LGI3, DACT1, CHRNE, SAMD10, VIM, IFNGR1, PARP12, SHOC1, PHYH, ITGA7, DRAXIN, CHD9, THNSL1, RIPPLY2, ZSWIM2, MYO1A, KCNMB2, RASAL3, TMEM169, TEDC1, CPED1,
SFXN5, SCAPER, NT5E, TMC7, ARHGEF40, ACBD3, PTGFR, DNAH12, SLC12A2, PCYOX1L, TMEM87B, ATP8B1, MAP2K6, USP6NL, NANOS1, VWF, LHFPL6, PHOSPHO1, ARFGEF2, CXXC5, STAG2, CSF1, PRDX1, INPP5A, LRIG3,
CTNS, CCDC191, HCN3, TBC1D15, MRPL1, CA14, RNMT, BCL6B, EFHC2, PKHD1L1, OXLD1, CASQ2, H1-2, CRELD1, TOM1L2, LRP1B, NEURL2, PNPLA6, SLC8A3, PDHB, CCDC120, PPP1R9B, DNAI2, FAM163A, TMEM250,
NIPAL4, FADS6, SEPTIN4, KCNJ10, GRAMD2B, SCN7A, DGKI, VSIG2, ARHGEF10L, COL12A1, ZNF592, CCM2, LYZL6, BEGAIN, TRIM16, RASGRP2, PSAT1, MAP7D2, EML3, CDR2, ARHGAP30, ERGIC2, OPALIN, CAT, NCCRP1,
ISL1, SPN, WDCP, ZNF726, C1orf50, PLBD2, ARL2BP, RPS6KB2, SLC2A1, CLDN11, RUFY2, MSI1, ITPKB, PLPP4, SUMO2, WIPI2, MYL9, OGG1, ARHGAP31, LSAMP, AFP, CFAP263, MORN2, CNTN6, AHNAK,
KLK6, SYNPO2L, KLHL29, CDKN3, NFATC2, TAGLN3, DESI1, RAD50, C8G, VCL, RIOX1, PLIN3, FAM114A2, BMF, BCKDHB, UBR3, TCHP, RPP30, HCN2, FLT3, RPL24, IK, FNDC11, NIPSNAP1, KIAA2013,
SGCZ, PITPNM1, SGK1, NDUFA12, CPEB2, MID2, BCL2L1, RAD17, NOTCH2, SPESP1, HERPUD1, FHOD3, GPATCH11, H4C16, PLCL1, CCDC116, CD9, SLC27A4, GSTM1, PPM1N, CMC1, FUT4, PSMB6, ZSCAN29, CLUH,
PCGF2, ABAT, ZBTB45, CA2, PROM1, PCDHB11, SLC24A2, ANKMY1, A4GALT, SH2D3C, MIDN, SFTPC, CSRP2, ANGPTL2, METTL27, TJP3, PAX4, BANF1, CAPN5, CDCA8, SLC26A3, KLHL9, TRIP4, RUNX1T1, MIEF2,
SLC39A13, RBPJL, PLEKHM3, PPP2R5D, SV2A, CDH23, CCR10, ANXA6, PSMA6, VAT1, MPHOSPH10, SZRD1, SHLD2, PADI2, PSMC6, ACTR1A, UBE2E2, SNX14, CHEK2, DAAM1, UBE2Z, TWNK, CNTNAP1, PIP5KL1, GPR179,
CLIC4, RBMS1, CAVIN1, SENP5, ARL3, PCDHB2, GPANK1, SMG1, NOVA1, COL1A2, CAVIN4, PLCB4, FAM209B, LRRC10B, PGCKA1, MRPS15, RPS14, CDR2L, TREX2, PHB2, ENPEP, TIMM23, SOX13, CARMIL2, STX18,
SOD1, MAP4K2, TSPAN17, HACL1, ELOVL5, ZMYND19, PLIN4, HJURP, TRIM66, MOBP, DHDDS, NLRC3, ARRDC5, PIEZO1, PDCD6IP, PTK6, ALDH2, UBXN2A, SUCLA2, SLC4A9, ANKLE1, MKNK1, CHIC2, KIF13A, SLC7A10,
SOX15, CFAP95, PRDX5, IMP3, GAREM2, BPNT1, FAM217B, TPST2, REG3A, SLC4A3, TTYH2, DYRK1B, ISYNA1, SULT2B1, PAQR7, H2AJ, XKR6, PXK, ESAM, GALNT13, CSRP1, GSTP1, ADAMTSL3, MAGI2, SDAD1,
IGLON5, SLC20A2, ATP6V0E2, RAD9A, SETBP1, EMC8, ITGAX, RAB11A, DUSP3, MAG, H3C8, RASD2, RSPO1, KLC4, MGAT5, PPP1R14A, MEFV, CAPZB, JUP, TANGO6, HNRNPR, TPRG1L, NHLRC2, EYA4, SLC6A19,
IDH3B, HSPA9, SNX6, ZNF471, CGAS, METTL3, SPDEF, MTERF2, KCNA2, GPX4, ST8SIA1, TNFRSF13C, PHACTR3, ENPP2, MINPP1, TTBK2, CMPK2, MCAM, SPSB1, CR2, MMP27, LOC100507656, MACROH2A2, PSTPIP2, ALMS1,
FGF18, OR52H1, SHLD1, PNN, CORO6, PAPPA, PHLPP1, ETHE1, RASA4, ZP3, CLDN22, OAT, PRAF2, FN3K, SORBS3, PLEKHG3, LYZ, C9orf72, FAN1, PAQR8, C6orf118, CD248, LAMA5, ST6GALNAC4, SOD3,
MAGEA11, GOLIM4, TWIST2, NIPSNAP2, GPR37L1, KRT27, CPTP, LGI4, STRAP, PHF1, NPC1, ZBTB7B, CRYAB, FITM1, PLEKHD1, PLS1, ADSS1, DDRGK1, ACSM3, CLDN23, NSG1, GPR82, CPSF2, SCRT1, RTRAF,
CSHL1, OCEL1, KIAA0930, IQSEC3, ACTR5, SMG7, ANTKMT, SHC1, TREML1, TMEM81, LYNX1, SRP72, TMEM41B, DEGS1, TRIM26, PAX6, SLC10A3, CERS4, ALOX5, ZBTB12, PARVB, FFAR4, DBNDD2, NFASC, PSMB9,
COPA, ZFP36L2, PLAAT5, NIPBL, ARHGAP35, MCMDC2, TRMT2B, BAZ2A, ATOSB, FOXR1, PAQR5, CHN2, UGT8, GTSE1, CARMIL1, CCDC97, DNAJB8, LYPLA1, ENO3, GBGT1, MTHFR, TSPAN2, FBXO44, PRKCH, SLC25A39,
ARRB2, ARL2, MBNL1, INSL6, XPO6, NTAQ1, YTHDC1, GNL2, DSCC1, PTAR1, CYCS, CCDC185, SERINC3, SERF2, CTSV, PTPRB, ARHGAP23, OARD1, SLC35E2B, RIN2

Gene set: Entorhinal area, medial part, ventral zone, layer 2
